# Stormorken-Sjaastad-Langslet syndrome ORPHA:3204

Organism: Homo sapiens
Source: Enrichr library Orphanet Augmented 2021
Set type: genes associated with a disease
Resource: http://www.orphadata.org/

Genes (102):
ABTB1, ADAM8, ADGRE5, ANXA11, ARAF, ARAP1, ARHGAP45, ARHGEF1, ARID5A, ARPC1B, ARSA, BORCS6, CARD19, CCM2, CCND3, CD7, CNPPD1, CORO7, CSK, CTDSP1, CYBC1, DEF6, DOK2, EHD1, FCMR,
FERMT3, FLT3LG, FMNL1, FRMD8, GMIP, GPR108, GPSM3, GRK2, GRK6, GSTK1, HCST, HPS1, ICAM3, IGFLR1, IKBKE, IKBKG, INPP5K, ITGB7, LRCH4, LSP1, MAN2B1, MAP2K3, MIF4GD, MOB2, MOB3A,
NKG7, NLRC5, NR1H2, ORAI1, PARP10, PPM1M, PPP6R1, PRKD2, PRMT2IP, PSMB10, PTPRCAP, R3HDM4, RAC2, RASAL3, RGS14, RGS19, RHBDF2, RHOG, RIN3, RNF166, RNPEPL1, S1PR4, SCAMP2, SELPLG, SH3BGRL3,
SHKBP1, SIPA1, SLC10A3, SLC8B1, STIM1, STK10, STK40, SUN2, TAP1, TAPBP, TAPBPL, TBC1D10A, TBC1D10C, TBC1D22A, TBC1D25, TCIRG1, TGFB1, TMC8, TNIP1, TRADD, TREX1, TWF2, UBA7, UBALD2, VSIR,
WAS, ZNF524
